GO term: P-body
Species: Arabidopsis thaliana
Database: Gene Ontology annotations
Description: A focus in the cytoplasm where mRNAs may become inactivated by decapping or some other mechanism. Protein and RNA localized to these foci are involved in mRNA degradation, nonsense-mediated mRNA decay (NMD), translational repression, and RNA-mediated gene silencing.
Identifier: GO:0000932
Synonyms: cytoplasmic mRNA processing body; P body
Parent terms: is a cytoplasmic ribonucleoprotein granule
Aspect: cellular component
Evidence codes: IBA biological aspect of ancestor; IDA direct assay; IEA electronic annotation; IPI physical interaction; ISS sequence or structural similarity; NAS non-traceable author statement

Genes annotated directly (45):
- AT1G20220 (Alba DNA/RNA-binding protein): located in, IDA PMID:35817823
- AT1G76010 (Alba DNA/RNA-binding protein): located in, IDA PMID:35817823
- AT1G79090 (topoisomerase II-associated protein): is active in, IBA | located in, IDA PMID:25603932; NAS PMID:25603932; IEA
- AT2G15560 (Putative endonuclease or glycosyl hydrolase): located in, IDA PMID:34791434
- AT2G17970 (2-oxoglutarate (2OG) and Fe(II)-dependent oxygenase superfamily protein): is active in, IBA | located in, IDA PMID:28923956; IEA
- AT3G07030 (Alba DNA/RNA-binding protein): located in, IDA PMID:35817823
- AT3G22270 (Topoisomerase II-associated protein PAT1): is active in, IBA | located in, NAS PMID:25603932
- AT3G58560 (DNAse I-like superfamily protein): located in, IPI with DCP1, DCP2 PMID:25630334
- AT3G63210 (mediator of aba-regulated dormancy protein (DUF581)): is active in, IBA | located in, IDA PMID:26978070; IDA PMID:29945970; IEA
- AT4G14990 (Topoisomerase II-associated protein PAT1): is active in, IBA | located in, NAS PMID:25603932
- AT5G42950 (GYF domain-containing protein): located in, IDA PMID:29073135; IEA
- AT5G44260 (Zinc finger C-x8-C-x5-C-x3-H type family protein): located in, IDA PMID:26978070; IEA
- AT5G49120 (DUF581 family protein, putative (DUF581)): is active in, IBA | located in, IDA PMID:29945970; IEA
- AT5G58620 (zinc finger (CCCH-type) family protein): located in, IDA PMID:31628867
- DCP1 (decapping 1): is active in, IBA | located in, IDA PMID:17158604; NAS PMID:17485080; IDA PMID:19855049; IPI with XIK PMID:24525673; 5 more
- DCP2 (decapping 2): is active in, IBA | located in, IDA PMID:17158604; NAS PMID:17485080; IDA PMID:17513503; IEA
- DCP5 (decapping 5): is active in, IBA | located in, IDA PMID:19855049; IEA
- DCP5-L (decapping 5-like protein): is active in, IBA | located in, ISS; IEA
- ECT1 (evolutionarily conserved C-terminal region 1): located in, IDA PMID:38041863
- EIF4E (eukaryotic translation initiation factor 4E): located in, IDA PMID:25736060
- emb1644 (Small nuclear ribonucleoprotein family protein): is active in, IBA | located in, NAS PMID:25603932
- EMB2816 (Small nuclear ribonucleoprotein family protein): located in, NAS PMID:25603932
- LARP1a (LA RNA-binding protein): located in, IDA PMID:24332370; IEA
- LBA1 (RNA helicase): located in, IDA PMID:22974464; IDA PMID:24118551; IEA
- LSM1A (Small nuclear ribonucleoprotein family protein): is active in, IBA | located in, IDA PMID:23221597; NAS PMID:25603932; IDA PMID:26764377; IEA
- LSM1B (Small nuclear ribonucleoprotein family protein): is active in, IBA | located in, IDA PMID:23221597; NAS PMID:25603932; IDA PMID:26764377; IEA
- LSM2 (Small nuclear ribonucleoprotein family protein): located in, NAS PMID:25603932
- LSM3A (Small nuclear ribonucleoprotein family protein): is active in, IBA | located in, NAS PMID:25603932
- LSM3B (Small nuclear ribonucleoprotein family protein): is active in, IBA | located in, NAS PMID:25603932
- LSM6A (Small nuclear ribonucleoprotein family protein): is active in, IBA | located in, NAS PMID:25603932
- LSM6B (Small nuclear ribonucleoprotein family protein): is active in, IBA | located in, NAS PMID:25603932
- MS5 (Tetratricopeptide repeat (TPR)-like superfamily protein): is active in, IBA | located in, IDA PMID:35926014
- PTB1 (polypyrimidine tract-binding protein 1): located in, IDA PMID:20735772; IEA
- PTB2 (polypyrimidine tract-binding protein 2): located in, IDA PMID:20735772; IEA
- PTB3 (polypyrimidine tract-binding protein 3): located in, IDA PMID:20735772
- RD21A (Granulin repeat cysteine protease family protein): located in, IDA PMID:26978070; IEA
- SAD1 (Small nuclear ribonucleoprotein family protein): located in, NAS PMID:25603932
- SMG7 (Telomerase activating protein Est1): located in, IDA PMID:22974464; IDA PMID:24118551; IDA PMID:29073135; IEA
- SPI (BEACH-DOMAIN HOMOLOG A1): located in, IDA PMID:26133670; IEA
- SUO (protein SUO): located in, IDA PMID:22184231
- Tudor1 (TUDOR-SN protein 1): located in, IDA PMID:25736060; IEA
- Tudor2 (TUDOR-SN protein 2): located in, IDA PMID:25736060; IEA
- VCR (varicose-like protein): is active in, IBA | located in, ISS; IEA
- VCS (Transducin/WD40 repeat-like superfamily protein): is active in, IBA | located in, IDA PMID:17158604; IEA
- XRN4 (exoribonuclease 4): located in, IDA PMID:24332370

Genes annotated directly: located in, IEA (4):
HESO1 RPT2a AT2G45620 MAGO

Genes annotated directly: is active in, IBA (20):
- AT1G06450 (Polynucleotidyl transferase, ribonuclease H-like superfamily protein)
- AT1G07705 (NOT2 / NOT3 / NOT5 family)
- AT1G15920 (Polynucleotidyl transferase, ribonuclease H-like superfamily protein)
- AT1G27820 (Polynucleotidyl transferase, ribonuclease H-like superfamily protein)
- AT1G27890 (Polynucleotidyl transferase, ribonuclease H-like superfamily protein)
- AT1G61470 (Polynucleotidyl transferase, ribonuclease H-like superfamily protein)
- AT1G80780 (Polynucleotidyl transferase, ribonuclease H-like superfamily protein)
- AT2G32070 (Polynucleotidyl transferase, ribonuclease H-like superfamily protein)
- AT3G44240 (Polynucleotidyl transferase, ribonuclease H-like superfamily protein)
- AT4G19260 (Galactose oxidase/kelch repeat superfamily protein)
- AT4G19275 (galactose oxidase/kelch repeat protein)
- AT4G19340 (SCD6 protein-like protein)
- AT4G19360 (SCD6 protein-like protein)
- AT5G10960 (Polynucleotidyl transferase, ribonuclease H-like superfamily protein)
- AT5G12980 (Cell differentiation, Rcd1-like protein)
- AT5G44330 (Tetratricopeptide repeat (TPR)-like superfamily protein)
- CAF1a (Polynucleotidyl transferase, ribonuclease H-like superfamily protein)
- CAF1b (Polynucleotidyl transferase, ribonuclease H-like superfamily protein)
- EMB2730 (Ribonuclease II/R family protein)
- VIP2 (VIRE2 interacting protein 2)

Genes annotated directly: is active in, IBA | located in, IEA (4):
AT1G77680 AT2G45810 AT3G61240 RH8

Complexes and other annotated entities (24):
- LSM1-7-PAT1 complex, variant LSM1A-LSM3A-LSM6A-PAT1: located in, NAS PMID:25603932
- LSM1-7-PAT1 complex, variant LSM1A-LSM3A-LSM6A-PAT1H1: located in, NAS PMID:25603932
- LSM1-7-PAT1 complex, variant LSM1A-LSM3A-LSM6A-PAT1H2: located in, NAS PMID:25603932
- LSM1-7-PAT1 complex, variant LSM1A-LSM3A-LSM6B-PAT1: located in, NAS PMID:25603932
- LSM1-7-PAT1 complex, variant LSM1A-LSM3A-LSM6B-PAT1H1: located in, NAS PMID:25603932
- LSM1-7-PAT1 complex, variant LSM1A-LSM3A-LSM6B-PAT1H2: located in, NAS PMID:25603932
- LSM1-7-PAT1 complex, variant LSM1A-LSM3B-LSM6A-PAT1: located in, NAS PMID:25603932
- LSM1-7-PAT1 complex, variant LSM1A-LSM3B-LSM6A-PAT1H1: located in, NAS PMID:25603932
- LSM1-7-PAT1 complex, variant LSM1A-LSM3B-LSM6A-PAT1H2: located in, NAS PMID:25603932
- LSM1-7-PAT1 complex, variant LSM1A-LSM3B-LSM6B-PAT1: located in, NAS PMID:25603932
- LSM1-7-PAT1 complex, variant LSM1A-LSM3B-LSM6B-PAT1H1: located in, NAS PMID:25603932
- LSM1-7-PAT1 complex, variant LSM1A-LSM3B-LSM6B-PAT1H2: located in, NAS PMID:25603932
- LSM1-7-PAT1 complex, variant LSM1B-LSM3A-LSM6A-PAT1: located in, NAS PMID:25603932
- LSM1-7-PAT1 complex, variant LSM1B-LSM3A-LSM6A-PAT1H1: located in, NAS PMID:25603932
- LSM1-7-PAT1 complex, variant LSM1B-LSM3A-LSM6A-PAT1H2: located in, NAS PMID:25603932
- LSM1-7-PAT1 complex, variant LSM1B-LSM3A-LSM6B-PAT1: located in, NAS PMID:25603932
- LSM1-7-PAT1 complex, variant LSM1B-LSM3A-LSM6B-PAT1H1: located in, NAS PMID:25603932
- LSM1-7-PAT1 complex, variant LSM1B-LSM3A-LSM6B-PAT1H2: located in, NAS PMID:25603932
- LSM1-7-PAT1 complex, variant LSM1B-LSM3B-LSM6A-PAT1: located in, NAS PMID:25603932
- LSM1-7-PAT1 complex, variant LSM1B-LSM3B-LSM6A-PAT1H1: located in, NAS PMID:25603932
- LSM1-7-PAT1 complex, variant LSM1B-LSM3B-LSM6A-PAT1H2: located in, NAS PMID:25603932
- LSM1-7-PAT1 complex, variant LSM1B-LSM3B-LSM6B-PAT1: located in, NAS PMID:25603932
- LSM1-7-PAT1 complex, variant LSM1B-LSM3B-LSM6B-PAT1H1: located in, NAS PMID:25603932
- LSM1-7-PAT1 complex, variant LSM1B-LSM3B-LSM6B-PAT1H2: located in, NAS PMID:25603932
